hsa-miR-93
Homo sapiens, miRecords validated targets

Validated targets (4):
- TAF6L (TATA-box binding protein associated factor 6 like): PMID 18728182
- CDKN1A (cyclin dependent kinase inhibitor 1A): PMID 19422085
- FUS1: PMID 19671678
- E2F1 (E2F transcription factor 1): PMID 19486339
